Gene list: roller WBPhenotype:0000645
Species: Caenorhabditis elegans
Database: WormEnrichr library Phenotypes WormBase 2018
Set type: genes associated with a phenotype

Genes (34):
dpy-7, ifc-2, lsm-6, cdk-2, elpc-2, egl-18, sptf-3, sma-1, dpy-8, sqt-3, dpy-17, tac-1, dpy-3, taf-1, unc-23, air-1, nol-16, nekl-2, tpst-1, sqt-2, hasp-2, gei-13, ccr-4, sqt-1, dpy-13,
wbp-11, rol-1, rol-6, dpy-2, nmy-1, mom-5, ell-1, rol-3, let-502
